# HOXD4 (homeobox D4)

Organism: Homo sapiens
Source: ChEA3 tissue library, liver
Content: genes co-expressed with the factor in samples of this tissue

Co-expressed genes (300):
AC009336.19 HOXD3 HOXD1 PLEKHB1 B4GALNT4 SLC35E1P1 SNORC EIF4EBP2P1 TTYH1 RAD1P1 TEX19 FAM181A SOX9 SPMIP9 VAX1 HOXD11 KLHL14 HMX2 OCA2 U82695.9 CHCHD2P1 SBK2 LRRC38 TMEM278 TLX2
RP11-206P5.2 LINGO1 WNK2 GDPD5 C20orf204 EPOP CACNA2D4 DHRS2 ATXN3L POU4F1 RP11-179H18.5 TSPY5P ETV4 ZNF517 RP11-529A4.5 HEY1 SCN1A AC018463.5 SEZ6 OR4C16 RPS24P17 SPHK1 S100A1 SNX5 IMPDH1P4
PKN1 PDCD1 FGFR4 CTD-2575K13.6 HS3ST6 CTD-2542C24.14 CABIN1 LACTBL1 HYAL2 SLC12A3 APLN HOXD8 HSPA12B KISS1 TXNDC5 ADAMTS18 LAMA4 HOXA7 MMRN1 OR6C70 NDUFS5P2 RALY HOXA10 PLAC1 HMGA2
HOXD10 CCL20 DUX4L32 AP000351.13 ACVRL1 SP5 CRIM1 SOX12 ECSCR AIFM3 SSBP4 CARM1 CPNE1 LBX1 PLXNB3 HOXA5 CTC-339O9.2 UBE2V1P3 HOXA9 HOXA11 RAX IGKC LMNB2 TEAD4 ERCC2
MRPS36P2 IGLC1 OR10Y1P ISM2 PLK1 PPM1G NKX2-6 EGFL7 WSCD1 RAVER1 FOXK2 CDK2AP2P3 HOXA6 CDC37 PRPF6 SSTR5 PPM1F TBC1D4 PLOD2 H1-9P SNRPB IGHG4 CERS1 CTB-50L17.10 AKAP12
C1QL4 RP11-328P23.3 EML4 POLR1G RP11-726G23.10 RPS15 TRIM47 CRH R3HDM2P1 FBXO46 TFPI MMRN2 LHFPL4 KISS1R CEP131 ZNF444P1 TRIM50 CDR2 PROCR DAB2IP WRNIP1 SEPTIN9 MCAM ABCA3 HSPD1P16
MPZ CCL18 ISL2 MAPK3 NRM BCR SV2B CSNK1G2 TAS1R1 CDT1 TRIM65 NKX3-2 PYCR1 CCN2 RPS16 LYAR PAX3 MICB SLC6A8 BHLHE23 PAQR4 ALDH18A1 HDAC5 AURKA TOMM20
MYH16 VWF KIF5B KCTD17 UNCX TMEM181 MADCAM1 TINAGL1 MAMSTR CNP GPHA2 EIF2S3B STK25 TAFA5 NLRP5 CCDC140 PLXNA2 RP11-460B17.1 TNRC18 CTAG2 SNAPC1 MEGF6 CEP250 HOMER3 HOXA4
OR12D3 PLXND1 RP11-383J24.2 PNMA2 EFEMP1 PALM CYP26C1 ESM1 PIAS4 LZTS2 ARHGEF28 MAGEB1 RP11-241F15.7 SART1 POLR3D RMI2 SEMA3F RELL1 RPSAP52 FOXG1 AP000350.7 RP11-563H6.1 GNA11 KLF16 IGLVIVOR22-1
TEX29 RPLP2 SLC32A1 CDH5 MNX1 DCHS1 GTF2F1 FARP1 RP11-252A24.8 PAQR8 EHD4 NAALADL1 RPL36 PCDH10 PNMA5 FEZF1 SHISA8 SNRPD2 RP11-262H14.5 AXIN1 RPL29 CAV1 FBL GPR119 SOBP
SNRPA RPS20P31 CPSF4L VEGFC FOXRED2 ZNF355P SGTA MTA1 RPL27A TRAF7 SYNJ2 RP11-298A10.2 KB-1125A3.14 FGFR3 DDX43P3 RP11-566K19.5 OLIG2 CEP55 SERPINE1 TCFL5 LATS2 PTX3 ROCK2 ABHD17A SOX18
RP11-496I2.5 DNAJC5 TPX2 KDM2B NPM1P31 BCAR1 ADGRG6 RP13-60P5.2 CT55 KB-1125A3.13 TIE1 PRKAR1A IGKV2-28 ASB16 ABCD1 ODAD2 KHSRP CH17-296N19.1 TNIP2 OR2BH1P EPAS1 KIAA1549L GLCE AURKB DNAAF5
